GO term: regulation of endoplasmic reticulum stress-induced neuron intrinsic apoptotic signaling pathway
Species: Mus musculus
Database: Gene Ontology annotations
Description: Any process that modulates the frequency, rate or extent of an endoplasmic reticulum stress-induced neuron intrinsic apoptotic signaling pathway.
Identifier: GO:1903381
Synonyms: regulation of ER stress-induced neuron intrinsic apoptotic signaling pathway; regulation of neuron intrinsic apoptotic signaling pathway in response to endoplasmic reticulum stress
Parent terms: is a regulation of neuron apoptotic process; is a regulation of endoplasmic reticulum stress-induced intrinsic apoptotic signaling pathway
Regulates: regulates neuron intrinsic apoptotic signaling pathway in response to endoplasmic reticulum stress
Child terms with annotated genes: negative regulation of endoplasmic reticulum stress-induced neuron intrinsic apoptotic signaling pathway (2)
Aspect: biological process
Evidence codes: IMP mutant phenotype; ISO sequence orthology

Genes annotated directly (2):
- App (amyloid beta precursor protein): involved in, ISO
- Fcgr2b (Fc receptor, IgG, low affinity IIb): involved in, IMP (occurs in hippocampal neuron; part of cellular response to amyloid-beta; occurs in cerebral cortex neuron; part of cellular response to amyloid-beta) PMID:23921129; ISO

Further genes annotated to more specific terms (2):
- Hyou1 (hypoxia up-regulated 1)
- Prkn (parkin RBR E3 ubiquitin protein ligase)
